cellular response to selenite ion
Rattus norvegicus, Gene Ontology annotations

Any process that results in a change in state or activity of a cell (in terms of movement, secretion, enzyme production, gene expression, etc.) as a result of a selenite ion stimulus.

Identifier: GO:0072715
Parent terms: is a response to selenite ion; is a cellular response to oxygen-containing compound
Aspect: biological process
Evidence codes: IEP expression pattern

Genes annotated directly (1):
- Eif4a3 (eukaryotic translation initiation factor 4A3): involved in, IEP PMID:19716792
